GO term: single-stranded DNA 3'-5' DNA exonuclease activity
Species: Saccharomyces cerevisiae S288C
Database: Gene Ontology annotations
Description: Catalysis of the sequential cleavage of mononucleotides from a free 3' terminus of a single-stranded DNA molecule.
Identifier: GO:0008310
Synonyms: single-stranded DNA 3'-5' exodeoxyribonuclease activity
Parent terms: is a 3'-5'-DNA exonuclease activity; is a single-stranded DNA exodeoxyribonuclease activity
Aspect: molecular function
Evidence codes: IBA biological aspect of ancestor; IDA direct assay; IGI genetic interaction; IMP mutant phenotype; TAS traceable author statement

Genes annotated directly (6):
- DPB3 (DNA polymerase epsilon noncatalytic subunit): contributes to, IGI with DPB4 PMID:21124948
- DPB4 (DNA polymerase epsilon noncatalytic subunit): contributes to, IGI with DPB3 PMID:21124948
- MIP1 (DNA-directed DNA polymerase gamma MIP1): enables, IBA
- POL2 (DNA polymerase epsilon catalytic subunit): enables, IMP PMID:1658784; IBA
- POL31 (DNA-directed DNA polymerase delta subunit POL31): contributes to, TAS PMID:9745046
- POL32 (DNA polymerase delta subunit POL32): contributes to, TAS PMID:9745046

Complexes and other annotated entities (1):
- MRX double-strand break repair complex: enables, IDA PMID:17698079
